microRNA set: SSTR2
Species: Homo sapiens
Database: miEAA, TransmiR Transcription factors precursor

microRNAs (1):
- hsa-mir-361
